Compounds and their targets, DGIdb
Organism: Homo sapiens
Each line gives the genes, then the name.

MAOA (TTD) -> KadcoccitoneA
MAOA (TTD) -> MyriberineA
MAOA (TTD) -> PMID25399762-Compound-Figure1-Aphanamixoid A
MAOA (TTD) -> PMID25399762-Compound-Figure1-Sarcaboside B
MAOA (TTD) -> PMID25399762-Compound-Figure3-Aspeverin
MAOA (TTD) -> PMID25399762-Compound-Table 5-O-methyl-M30
MAOA (TTD) -> Secondary and tertiary (hetero)arylamide derivative 2
MAOA (TTD) -> PMID25399762-Compound-Figure1-Chukrasone B
MAOA (TTD) -> PMID25399762-Compound-Figure1-Eryngiolide A
MAOA (TTD) -> PMID25399762-Compound-Figure1-Sarcaboside A
MAOA (TTD) -> PMID25399762-Compound-Figure2-Spirooliganone B
MAOA (TTD) -> PMID25399762-Compound-Figure3-Fluevirosine A
MAOA (TTD) -> PMID25399762-Compound-Figure3-Lycojaponicumin C
MAOA (TTD); ACHE (TTD) -> LADOSTIGIL
MAOA (TTD, TdgClinicalTrial) -> CX157
MAOA (activator; ChEMBL); AOC1 (activator; ChEMBL) -> PROXIBARBAL
MAOA (inhibitor; ChEMBL) -> TOLOXATONE
MAOA (inhibitor; ChEMBL); MAOB (inhibitor; ChEMBL) -> PHENOXYPROPAZINE
MAOA (inhibitor; ChEMBL); MAOB (inhibitor; ChEMBL) -> PARGYLINE HYDROCHLORIDE
MAOA (inhibitor; ChEMBL, TEND, TTD, TdgClinicalTrial); MAOB (inhibitor; ChEMBL, TEND, TdgClinicalTrial); CYP1A2 (DTC) -> ISOCARBOXAZID
MAOA (inhibitor; GuideToPharmacology) -> CR4056
MAOA (inhibitor; GuideToPharmacology) -> PIRLINDOLE
MAOA (inhibitor; GuideToPharmacology) -> BEFLOXATONE
MAOB (DTC) -> [18F]FLUORORASAGILINE
MAOB (DTC) -> PARGYLINE
MAOB (DTC); AOC3 (inhibitor; GuideToPharmacology) -> MOFEGILINE
MAOB (DTC); MAOA (DTC) -> 8-{[(4-BROMOPHENYL)METHYL]SULFANYL}CAFFEINE
MAOB (DTC); MAOA (DTC) -> 8-[METHYL(4-PHENYLBUTYL)AMINO]CAFFEINE
MAOB (DTC); MAOA (DTC) -> 5-PHENOXYPHTHALIMIDE
MAOB (DTC); MAOA (DTC) -> 8-(3-CHLOROBENZYLOXY)CAFFEINE
MAOB (NCI); TCN1 (NCI) -> COBALAMIN
MAOB (PharmGKB) -> 5-hydroxyindole-3-acetic acid
MAOB (TdgClinicalTrial) -> EVT-302
MAOB (inhibitor; ChEMBL) -> SAFINAMIDE MESYLATE
MAOB (inhibitor; ChEMBL); MAOA (inhibitor; ChEMBL) -> MEBANAZINE
MAOB (inhibitor; GuideToPharmacology) -> LAZABEMIDE
MAP2K1 (JAX-CKB) -> RO4927350
MAP2K1 (JAX-CKB); FGFR3 (JAX-CKB); FLT3 (JAX-CKB) -> PD98059
MAP2K1 (TTD); MAP2K2 (TTD) -> Pyridic ketone derivative 1
MAP2K1 (TdgClinicalTrial); MAP2K2 (TdgClinicalTrial) -> AZD6244, ARRY-142886
